ciliary inversin compartment
Canis lupus familiaris, Gene Ontology annotations

Proximal part of the ciliary shaft to which the inversin protein (also called Inv) specifically localizes. The inversin compartment appears to have a different protein composition than the rest of the cilium, although there is no structure that separates it form the distal part of the cilium.

Identifier: GO:0097543
Synonyms: cilial inversin compartment; cilium inversin compartment; flagellar inversin compartment; flagellum inversin compartment; Inv compartment of the cilium
Parent terms: is a cellular anatomical structure; part of cilium
Aspect: cellular component
Evidence codes: IBA biological aspect of ancestor; IEA electronic annotation

Genes annotated directly (2):
- NEK8 (NIMA related kinase 8): located in, IEA
- NPHP3 (nephrocystin 3): is active in, IBA | located in, IEA
